thrombocytopenia
Homo sapiens, Harmonizome dataset GeneRIF Biological Term Annotations

A blood platelet disease characterized by low a platelet count in the blood. (Human Disease Ontology, DOID_1588)

Set type: biological term
Association: gene-biological term associations from literature-supported statements describing functions of genes
Measurement: association by literature curation

Genes (101):
- ACBD5 (acyl-CoA binding domain containing 5)
- ADAMTS13 (ADAM metallopeptidase with thrombospondin type 1 motif 13)
- ANKRD26 (ankyrin repeat domain 26)
- BMI1 (BMI1 proto-oncogene, polycomb ring finger)
- CALR (calreticulin)
- CBL (Cbl proto-oncogene)
- CCL5 (C-C motif chemokine ligand 5)
- CD209 (CD209 molecule)
- CD36 (CD36 molecule (CD36 blood group))
- CD70 (CD70 molecule)
- CD72 (CD72 molecule)
- CFH (complement factor H)
- CNR2 (cannabinoid receptor 2)
- CP (ceruloplasmin)
- CPB2 (carboxypeptidase B2)
- CRP (C-reactive protein)
- CXCL10 (C-X-C motif chemokine ligand 10)
- CYCS (cytochrome c, somatic)
- DCK (deoxycytidine kinase)
- EBI3 (Epstein-Barr virus induced 3)
- ERBB2 (erb-b2 receptor tyrosine kinase 2)
- F2R (coagulation factor II thrombin receptor)
- F5 (coagulation factor V)
- FAS (Fas cell surface death receptor)
- FCGR2A (Fc gamma receptor IIa)
- FCGR2B (Fc gamma receptor IIb)
- FCGR3A (Fc gamma receptor IIIa)
- FCGR3B (Fc gamma receptor IIIb)
- FCN2 (ficolin 2)
- FLI1 (Fli-1 proto-oncogene, ETS transcription factor)
- FLNA (filamin A)
- GATA1 (GATA binding protein 1)
- GP1BA (glycoprotein Ib platelet subunit alpha)
- GZMA (granzyme A)
- GZMB (granzyme B)
- HAVCR1 (hepatitis A virus cellular receptor 1)
- HAVCR2 (hepatitis A virus cellular receptor 2)
- HLA-DRB3 (major histocompatibility complex, class II, DR beta 3)
- HLA-DRB4 (major histocompatibility complex, class II, DR beta 4)
- ICAM1 (intercellular adhesion molecule 1)
- IDO1 (indoleamine 2,3-dioxygenase 1)
- IFNA1 (interferon alpha 1)
- IFNG (interferon gamma)
- IFNL3 (interferon lambda 3)
- IL11 (interleukin 11)
- IL12A (interleukin 12A)
- IL17A (interleukin 17A)
- IL17F (interleukin 17F)
- IL18 (interleukin 18)
- IL18BP (interleukin 18 binding protein)
- IL18R1 (interleukin 18 receptor 1)
- IL2 (interleukin 2)
- IL21 (interleukin 21)
- IL22 (interleukin 22)
- IL23R (interleukin 23 receptor)
- IL27 (interleukin 27)
- ITGA2 (integrin subunit alpha 2)
- ITGA2B (integrin subunit alpha 2b)
- ITGAL (integrin subunit alpha L)
- ITGB2 (integrin subunit beta 2)
- ITGB3 (integrin subunit beta 3)
- ITPA (inosine triphosphatase)
- JAK2 (Janus kinase 2)
- LAIR1 (leukocyte associated immunoglobulin like receptor 1)
- MASTL (microtubule associated serine/threonine kinase like)
- MBD2 (methyl-CpG binding domain protein 2)
- MBD4 (methyl-CpG binding domain 4, DNA glycosylase)
- MBL2 (mannose binding lectin 2)
- MIR409 (microRNA 409)
- MPL (MPL proto-oncogene, thrombopoietin receptor)
- MYH9 (myosin heavy chain 9)
- NR3C1 (nuclear receptor subfamily 3 group C member 1)
- PF4 (platelet factor 4)
- PROS1 (protein S)
- PTPN22 (protein tyrosine phosphatase non-receptor type 22)
- PTPRJ (protein tyrosine phosphatase receptor type J)
- RBM8A (RNA binding motif protein 8A)
- RIGI (RNA sensor RIG-I)
- RUNX1 (RUNX family transcription factor 1)
- SBF2 (SET binding factor 2)
- SELL (selectin L)
- SEMA4D (semaphorin 4D)
- SOCS3 (suppressor of cytokine signaling 3)
- ST3GAL4 (ST3 beta-galactoside alpha-2,3-sialyltransferase 4)
- STIM1 (stromal interaction molecule 1)
- TBX21 (T-box transcription factor 21)
- TET2 (tet methylcytosine dioxygenase 2)
- TGFB1 (transforming growth factor beta 1)
- THPO (thrombopoietin)
- TLR7 (toll like receptor 7)
- TNF (tumor necrosis factor)
- TNFSF10 (TNF superfamily member 10)
- TNFSF13 (TNF superfamily member 13)
- TNFSF13B (TNF superfamily member 13b)
- TPO (thyroid peroxidase)
- U2AF1 (U2 small nuclear RNA auxiliary factor 1)
- VNN1 (vanin 1)
- VWF (von Willebrand factor)
- WAS (WASP actin nucleation promoting factor)
- WIPF1 (WAS/WASL interacting protein family member 1)
- ZFPM1 (zinc finger protein, FOG family member 1)
